positive regulation of hippo signaling
Danio rerio, Gene Ontology annotations

Any process that activates or increases the frequency, rate or extent of hippo signaling.

Identifier: GO:0035332
Synonyms: positive regulation of hippo signaling pathway
Parent terms: is a regulation of hippo signaling; is a positive regulation of intracellular signal transduction
Regulates: positively regulates hippo signaling
Aspect: biological process
Evidence codes: IBA biological aspect of ancestor

Genes annotated directly (3):
- zgc:172136 (zgc:172136): involved in, IBA
- si:dkey-6n21.12 (si:dkey-6n21.12): involved in, IBA
- ptpn21 (protein tyrosine phosphatase non-receptor type 21): involved in, IBA
